MRRF (Homo sapiens): relations recorded in curated interaction databases

MRRF interacts with AARS2 (BioGRID) [PMID 32877691]; ACAD9 (BioGRID) [PMID 32877691]; ACAT1 (BioGRID) [PMID 32877691]; ACOT1 (BioGRID) [PMID 32877691]; ACOT2 (BioGRID) [PMID 32877691]; AFG3L2 (BioGRID) [PMID 32877691]; AGTRAP (IntAct/BioGRID) [PMID 32296183]; AHR (BioGRID) [PMID 33961781]; AK4 (BioGRID) [PMID 32877691]; ALYREF (BioGRID) [PMID 32877691]; ANAPC15 (IntAct/BioGRID) [PMID 26496610]; APP (BioGRID) [PMID 21832049]; ARGLU1 (BioGRID) [PMID 32877691]; ARX (IntAct/BioGRID) [PMID 26496610]; ATG16L1 (BioGRID) [PMID 30196744]; ATP5F1B (BioGRID) [PMID 32877691]; ATP5F1C (BioGRID) [PMID 32877691]; ATP5F1D (BioGRID) [PMID 32877691]; ATP5IF1 (BioGRID) [PMID 32877691]; ATP5MF-PTCD1 (BioGRID) [PMID 32877691]; ATP5PB (BioGRID) [PMID 32877691]; ATP5PD (BioGRID) [PMID 32877691]; ATP5PF (BioGRID) [PMID 32877691]; ATP5PO (BioGRID) [PMID 32877691]; ATPAF1 (BioGRID) [PMID 32877691, 33961781].
MRRF interacts with AUH (BioGRID) [PMID 32877691]; BANP (IntAct/BioGRID) [PMID 21516116, 32296183]; BCS1L (BioGRID) [PMID 32877691]; BRIX1 (BioGRID) [PMID 32877691]; CARS2 (BioGRID) [PMID 32877691]; CDK5RAP1 (BioGRID) [PMID 32877691]; CDV3 (BioGRID) [PMID 22939629]; CLPP (IntAct/BioGRID) [PMID 26058080, 31056398, 32628020]; CLPX (BioGRID) [PMID 32877691]; CMTM5 (IntAct/BioGRID) [PMID 32296183]; COX5A (BioGRID) [PMID 32877691]; CS (BioGRID) [PMID 32877691]; CT55 (IntAct/BioGRID) [PMID 28514442, 33961781]; DAP3 (BioGRID) [PMID 32877691]; DBT (IntAct/BioGRID) [PMID 26186194, 28514442, 32877691, 33961781]; DDX18 (BioGRID) [PMID 32877691]; DDX28 (BioGRID) [PMID 32877691]; DDX50 (BioGRID) [PMID 32877691]; DDX54 (BioGRID) [PMID 32877691]; DHTKD1 (BioGRID) [PMID 32877691]; DHX30 (BioGRID) [PMID 32877691]; DLAT (BioGRID) [PMID 32877691]; DLST (BioGRID) [PMID 32877691]; EARS2 (BioGRID) [PMID 32877691]; EBNA1BP2 (BioGRID) [PMID 32877691].
MRRF interacts with ECHS1 (BioGRID) [PMID 32877691]; ECSIT (BioGRID) [PMID 32877691]; EFNB2 (BioGRID) [PMID 33961781]; EFTUD2 (BioGRID) [PMID 28515276]; ELAC2 (BioGRID) [PMID 32877691]; ERAL1 (BioGRID) [PMID 32877691]; ETFA (BioGRID) [PMID 32877691]; ETFB (BioGRID) [PMID 32877691]; FAM9B (IntAct/BioGRID) [PMID 32296183]; FASTKD2 (BioGRID) [PMID 32877691]; FASTKD5 (BioGRID) [PMID 32877691]; FBH1 (IntAct/BioGRID) [PMID 26496610]; FGFR1OP2 (BioGRID) [PMID 33961781]; FHL3 (IntAct/BioGRID) [PMID 32296183]; FLAD1 (BioGRID) [PMID 32877691]; GADD45GIP1 (BioGRID) [PMID 32877691]; GARS1 (BioGRID) [PMID 32877691]; GATB (BioGRID) [PMID 32877691]; GATC (BioGRID) [PMID 32877691]; GCDH (BioGRID) [PMID 32877691]; GFM1 (BioGRID) [PMID 32877691]; GLS (BioGRID) [PMID 32877691]; GLUD1 (BioGRID) [PMID 32877691]; GRSF1 (BioGRID) [PMID 32877691]; GTPBP10 (BioGRID) [PMID 32877691].
MRRF interacts with GTPBP3 (BioGRID) [PMID 32877691]; GTPBP6 (BioGRID) [PMID 32877691]; GUF1 (BioGRID) [PMID 32877691]; HADH (BioGRID) [PMID 32877691]; HADHA (BioGRID) [PMID 32877691]; HARS2 (BioGRID) [PMID 32877691]; HCCS (IntAct/BioGRID) [PMID 26186194, 28514442, 33961781]; HINT2 (BioGRID) [PMID 32877691]; HNRNPA2B1 (BioGRID) [PMID 32877691]; HNRNPA3 (BioGRID) [PMID 32877691]; HNRNPAB (BioGRID) [PMID 32877691]; HNRNPDL (BioGRID) [PMID 32877691]; HNRNPK (BioGRID) [PMID 32877691]; HNRNPL (BioGRID) [PMID 32877691]; HNRNPR (BioGRID) [PMID 32877691]; HSD17B10 (BioGRID) [PMID 32877691]; HSPA9 (BioGRID) [PMID 32877691]; HSPD1 (BioGRID) [PMID 32877691]; IARS2 (BioGRID) [PMID 32877691]; IBA57 (IntAct/BioGRID) [PMID 26186194, 28514442, 32877691]; IDH3A (BioGRID) [PMID 32877691]; IVD (BioGRID) [PMID 32877691]; KGD4 (BioGRID) [PMID 32877691]; KIF14 (BioGRID) [PMID 31586073]; KRT40 (IntAct/BioGRID) [PMID 32296183].
MRRF interacts with LARS2 (BioGRID) [PMID 32877691]; LETM1 (BioGRID) [PMID 32877691]; LONP1 (BioGRID) [PMID 32877691]; LRPPRC (BioGRID) [PMID 32877691]; LUC7L (BioGRID) [PMID 32877691]; LUC7L2 (BioGRID) [PMID 32877691]; LYRM4 (BioGRID) [PMID 32877691]; LYRM7 (BioGRID) [PMID 26186194, 32877691]; MALSU1 (BioGRID) [PMID 32877691]; MDH2 (BioGRID) [PMID 32877691]; ME2 (BioGRID) [PMID 32877691]; MED4 (IntAct/BioGRID) [PMID 25281560]; METTL15 (BioGRID) [PMID 32877691]; MKNK2 (IntAct/BioGRID) [PMID 26496610]; MMAB (IntAct/BioGRID) [PMID 26186194, 28514442, 32877691]; MRM2 (BioGRID) [PMID 33961781]; MRM3 (BioGRID) [PMID 32877691]; MRPL1 (BioGRID) [PMID 32877691]; MRPL10 (BioGRID) [PMID 32877691]; MRPL12 (BioGRID) [PMID 32877691]; MRPL13 (BioGRID) [PMID 32877691]; MRPL15 (BioGRID) [PMID 32877691]; MRPL17 (BioGRID) [PMID 32877691]; MRPL18 (BioGRID) [PMID 32877691]; MRPL19 (BioGRID) [PMID 32877691].
MRRF interacts with MRPL2 (BioGRID) [PMID 32877691]; MRPL20 (BioGRID) [PMID 32877691]; MRPL21 (BioGRID) [PMID 32877691]; MRPL22 (BioGRID) [PMID 32877691]; MRPL23 (BioGRID) [PMID 32877691]; MRPL24 (BioGRID) [PMID 32877691]; MRPL27 (BioGRID) [PMID 32877691]; MRPL28 (BioGRID) [PMID 32877691]; MRPL3 (BioGRID) [PMID 32877691]; MRPL30 (BioGRID) [PMID 32877691]; MRPL32 (BioGRID) [PMID 32877691]; MRPL37 (BioGRID) [PMID 32877691]; MRPL38 (BioGRID) [PMID 32877691]; MRPL39 (BioGRID) [PMID 32877691]; MRPL4 (BioGRID) [PMID 32877691]; MRPL40 (BioGRID) [PMID 32877691]; MRPL41 (BioGRID) [PMID 32877691]; MRPL42 (BioGRID) [PMID 32877691]; MRPL43 (BioGRID) [PMID 32877691]; MRPL44 (BioGRID) [PMID 32877691]; MRPL45 (BioGRID) [PMID 32877691]; MRPL46 (BioGRID) [PMID 32877691]; MRPL47 (BioGRID) [PMID 32877691]; MRPL48 (BioGRID) [PMID 32877691]; MRPL49 (BioGRID) [PMID 32877691].
MRRF interacts with MRPL50 (BioGRID) [PMID 32877691]; MRPL52 (BioGRID) [PMID 32877691]; MRPL53 (BioGRID) [PMID 22939629, 32877691]; MRPL54 (BioGRID) [PMID 32877691]; MRPL55 (BioGRID) [PMID 32877691]; MRPL58 (IntAct/BioGRID) [PMID 20186120, 32877691]; MRPL9 (BioGRID) [PMID 32877691]; MRPS10 (BioGRID) [PMID 32877691]; MRPS11 (BioGRID) [PMID 32877691]; MRPS14 (BioGRID) [PMID 32877691]; MRPS16 (BioGRID) [PMID 32877691]; MRPS17 (BioGRID) [PMID 32877691]; MRPS18B (BioGRID) [PMID 32877691]; MRPS18C (BioGRID) [PMID 32877691]; MRPS2 (BioGRID) [PMID 32877691]; MRPS22 (BioGRID) [PMID 32877691]; MRPS23 (BioGRID) [PMID 32877691]; MRPS24 (BioGRID) [PMID 32877691]; MRPS25 (BioGRID) [PMID 32877691]; MRPS26 (BioGRID) [PMID 32877691]; MRPS27 (BioGRID) [PMID 32877691]; MRPS28 (BioGRID) [PMID 32877691]; MRPS30 (BioGRID) [PMID 32877691]; MRPS31 (BioGRID) [PMID 32877691]; MRPS33 (BioGRID) [PMID 32877691].
MRRF interacts with MRPS34 (BioGRID) [PMID 32877691]; MRPS35 (BioGRID) [PMID 32877691]; MRPS5 (BioGRID) [PMID 32877691]; MRPS6 (BioGRID) [PMID 32877691]; MRPS7 (BioGRID) [PMID 32877691]; MRPS9 (BioGRID) [PMID 32877691]; MRRFP1 (BioGRID) [PMID 26186194, 28514442, 33961781]; MTERF3 (BioGRID) [PMID 32877691]; MTHFD1L (BioGRID) [PMID 32877691]; MTIF2 (BioGRID) [PMID 32877691]; MTIF3 (BioGRID) [PMID 33961781]; MTNAP1 (BioGRID) [PMID 32877691]; MTPAP (BioGRID) [PMID 32877691]; MTRF1L (BioGRID) [PMID 32877691]; NAT1 (BioGRID) [PMID 33961781]; NDUFA12 (BioGRID) [PMID 32877691]; NDUFA2 (BioGRID) [PMID 22939629, 32877691]; NDUFA5 (BioGRID) [PMID 32877691]; NDUFA6 (BioGRID) [PMID 32877691]; NDUFA7 (BioGRID) [PMID 22939629, 32877691]; NDUFA9 (BioGRID) [PMID 32877691]; NDUFAF1 (BioGRID) [PMID 32877691]; NDUFAF2 (BioGRID) [PMID 32877691]; NDUFAF3 (BioGRID) [PMID 32877691]; NDUFAF4 (BioGRID) [PMID 32877691].
MRRF interacts with NDUFAF5 (BioGRID) [PMID 32877691]; NDUFS1 (BioGRID) [PMID 32877691]; NDUFS2 (BioGRID) [PMID 32877691]; NDUFS3 (BioGRID) [PMID 32877691]; NDUFS4 (BioGRID) [PMID 32877691]; NDUFS6 (BioGRID) [PMID 32877691]; NDUFS7 (BioGRID) [PMID 32877691]; NDUFS8 (BioGRID) [PMID 32877691]; NDUFV1 (BioGRID) [PMID 32877691]; NDUFV2 (BioGRID) [PMID 32877691]; NDUFV3 (BioGRID) [PMID 32877691]; NFS1 (IntAct/BioGRID) [PMID 26186194, 28514442, 32877691]; NIFK (BioGRID) [PMID 32877691]; NIPSNAP1 (BioGRID) [PMID 32877691]; NME4 (BioGRID) [PMID 32877691]; NNT (BioGRID) [PMID 32877691]; NR3C1 (BioGRID) [PMID 31182584]; NUBPL (BioGRID) [PMID 32877691]; NUDT13 (BioGRID) [PMID 33961781]; OAT (BioGRID) [PMID 32877691]; OGDH (BioGRID) [PMID 32877691]; PDE12 (BioGRID) [PMID 32877691]; PDHA1 (BioGRID) [PMID 32877691, 34079125]; PDHB (BioGRID) [PMID 32877691]; PDHX (BioGRID) [PMID 32877691].
MRRF interacts with PDK1 (BioGRID) [PMID 32877691]; PDK3 (BioGRID) [PMID 32877691]; PDPR (BioGRID) [PMID 32877691]; PHB1 (BioGRID) [PMID 32877691]; PMPCA (BioGRID) [PMID 32877691]; PNPT1 (BioGRID) [PMID 32877691]; POLDIP2 (BioGRID) [PMID 32877691]; POLG (BioGRID) [PMID 32877691]; POLRMT (BioGRID) [PMID 32877691]; PPIB (BioGRID) [PMID 22939629]; PPIF (BioGRID) [PMID 22939629, 32877691]; PREPL (BioGRID) [PMID 32877691]; PRORP (BioGRID) [PMID 32877691]; PRP4K (BioGRID) [PMID 32877691]; PTCD3 (BioGRID) [PMID 32877691]; PUS1 (BioGRID) [PMID 32877691]; PYCR1 (BioGRID) [PMID 32877691]; PYCR2 (BioGRID) [PMID 32877691]; PYM1 (BioGRID) [PMID 32877691]; QRSL1 (BioGRID) [PMID 32877691]; RAF1 (BioGRID) [PMID 36244648]; RBFA (BioGRID) [PMID 32877691]; RBM28 (BioGRID) [PMID 32877691]; RBMS1 (BioGRID) [PMID 22939629]; RBMX (BioGRID) [PMID 32877691].
MRRF interacts with RCC1L (BioGRID) [PMID 32877691]; RPL36 (BioGRID) [PMID 32877691]; RPS19 (BioGRID) [PMID 22939629]; RSL1D1 (BioGRID) [PMID 32877691]; RTN4IP1 (BioGRID) [PMID 32877691]; SARNP (BioGRID) [PMID 22939629]; SCP2 (BioGRID) [PMID 22939629]; SHMT2 (BioGRID) [PMID 32877691]; SKA1 (IntAct/BioGRID) [PMID 26496610]; SLC30A9 (BioGRID) [PMID 32877691]; SLIRP (BioGRID) [PMID 22939629, 32877691]; SOCS6 (BioGRID) [PMID 33961781]; SRPRB (BioGRID) [PMID 22939629]; SRSF4 (BioGRID) [PMID 32877691]; STOML2 (BioGRID) [PMID 32877691]; SUCLA2 (BioGRID) [PMID 32877691]; SUPV3L1 (BioGRID) [PMID 32877691]; SYNCRIP (BioGRID) [PMID 32877691]; SYP (IntAct/BioGRID) [PMID 32296183]; TACO1 (BioGRID) [PMID 32877691]; TARS2 (BioGRID) [PMID 32877691]; TEFM (BioGRID) [PMID 32877691]; TFAM (BioGRID) [PMID 32877691]; THEM4 (BioGRID) [PMID 32877691]; THG1L (BioGRID) [PMID 32877691].
MRRF interacts with TIMM44 (BioGRID) [PMID 32877691]; TRIM27 (IntAct) [PMID 29892012, 31515488]; TRIM67 (BioGRID) [PMID 36215168]; TRMT10C (BioGRID) [PMID 32877691]; TRMT11 (BioGRID) [PMID 32877691]; TRMT61B (BioGRID) [PMID 32877691]; TRUB2 (BioGRID) [PMID 32877691]; TSFM (BioGRID) [PMID 22939629, 32877691]; TUBA1C (IntAct/BioGRID) [PMID 26496610]; TWNK (BioGRID) [PMID 32877691]; U2AF2 (BioGRID) [PMID 32877691]; UCHL1 (BioGRID) [PMID 32120844]; VARS2 (BioGRID) [PMID 32877691]; VWA8 (BioGRID) [PMID 32877691]; WARS2 (BioGRID) [PMID 32877691]; WIPI2 (IntAct/BioGRID) [PMID 32296183]; YARS2 (BioGRID) [PMID 32877691]; ZNF408 (IntAct/BioGRID) [PMID 32296183]; ZNF501 (BioGRID) [PMID 33961781]; ZNF8 (BioGRID) [PMID 33961781]; ZRANB1 (BioGRID) [PMID 35944360].